# PMC3853418-1756-8935-6-34-S3.pdf-36-PTK2 PTK2

Organism: Homo sapiens
Source: Enrichr library Rummagene kinases
Set type: gene sets mined from supplementary tables of open-access papers
Resource: https://rummagene.com/

Genes (50):
- MIA2 (MIA SH3 domain ER export factor 2)
- CEBPB (CCAAT enhancer binding protein beta)
- ABCB9 (ATP binding cassette subfamily B member 9)
- CTAGE4 (CTAGE family member 4)
- F11R (F11 receptor)
- THOC7 (THO complex subunit 7)
- PDZD2 (PDZ domain containing 2)
- RALY (RALY heterogeneous nuclear ribonucleoprotein)
- ST3GAL1 (ST3 beta-galactoside alpha-2,3-sialyltransferase 1)
- KIF3C (kinesin family member 3C)
- POLR2J2 (RNA polymerase II subunit J2)
- CDS2 (CDP-diacylglycerol synthase 2)
- GPR176 (G protein-coupled receptor 176)
- POLR2J (RNA polymerase II subunit J)
- APLP2 (amyloid beta precursor like protein 2)
- CTAGE9 (CTAGE family member 9)
- CHORDC1 (cysteine and histidine rich domain containing 1)
- CTAGE6 (CTAGE family member 6)
- ERLIN2 (ER lipid raft associated 2)
- COL13A1 (collagen type XIII alpha 1 chain)
- NPEPL1 (aminopeptidase like 1)
- PTPRF (protein tyrosine phosphatase receptor type F)
- PGBD1 (piggyBac transposable element derived 1)
- CEP41 (centrosomal protein 41)
- CKAP2 (cytoskeleton associated protein 2)
- FUS (FUS DNA/RNA binding protein)
- FANCG (FA complementation group G)
- ARMC1 (armadillo repeat containing 1)
- PGBD2 (piggyBac transposable element derived 2)
- UBE2K (ubiquitin conjugating enzyme E2 K)
- AS3MT (arsenite methyltransferase)
- ARHGAP29 (Rho GTPase activating protein 29)
- RPN1 (ribophorin I)
- UBE2C (ubiquitin conjugating enzyme E2 C)
- POLR2J3 (RNA polymerase II subunit J3)
- PRPF6 (pre-mRNA processing factor 6)
- MEN1 (menin 1)
- RBBP7 (RB binding protein 7, chromatin remodeling factor)
- DIDO1 (death inducer-obliterator 1)
- RALB (RAS like proto-oncogene B)
- TPX2 (TPX2 microtubule nucleation factor)
- CTAGE8 (CTAGE family member 8)
- SELENOK (selenoprotein K)
- AFAP1L1 (actin filament associated protein 1 like 1)
- LETM2 (leucine zipper and EF-hand containing transmembrane protein 2)
- SETD3 (SET domain containing 3, actin N3(tau)-histidine methyltransferase)
- ACSL5 (acyl-CoA synthetase long chain family member 5)
- CTAGE1 (cutaneous T cell lymphoma-associated antigen 1)
- CTAGE15 (CTAGE family member 15)
- KAT6A (lysine acetyltransferase 6A)

Study: PMC3853418
